protein tyrosine kinase activity
Nakaseomyces glabratus CBS 138, Gene Ontology annotations

Catalysis of the reaction: ATP + a protein tyrosine = ADP + protein tyrosine phosphate.

Identifier: GO:0004713
Synonyms: protein-tyrosine kinase activity
Parent terms: is a protein kinase activity
Aspect: molecular function
Evidence codes: IEA electronic annotation

Genes annotated directly (1):
- CAGL0H03553g: enables, IEA
